Organism: Danio rerio
Source: Gene Ontology annotations
Aspect: biological process
Evidence codes: IBA biological aspect of ancestor

Genes annotated directly (3):
- rtkna (rhotekin a): involved in, IBA
- anln (anillin, actin binding protein): involved in, IBA
- rtknb (rhotekin b): involved in, IBA

GO term: septin ring organization
Control of the formation, spatial distribution, and breakdown of the septin ring.
Identifier: GO:0031106
Synonyms: septin ring organisation
Parent terms: is a septin cytoskeleton organization
